Organism: Homo sapiens
Source: Harmonizome dataset GO Biological Process Annotations 2025
Set type: biological process
Association: gene-biological process associations from curated gene annotations
Measurement: association by literature curation

Genes (43):
ABL2 ATM BRINP1 BRINP2 BRINP3 CREB1 EPHA3 FZD10 FZD4 FZD7 GSK3B HTRA2 LTK LYN MEIOSIN MINDY4 NDUFA13 PAX2 PTK2B PTK6 PTK7 RARA RET RORB SNW1
SOX9 STRA8 TBX1 TESC TWF2 WNT10B WNT11 WNT2 WNT3 WNT3A WNT5A WNT5B WNT6 WNT7B WNT8B WNT9A WNT9B ZNF35

Gene set: cellular response to retinoic acid
Any process that results in a change in state or activity of a cell (in terms of movement, secretion, enzyme production, gene expression, etc.) as a result of a retinoic acid stimulus. (Gene Ontology, GO_0071300)
Link: http://amigo.geneontology.org/amigo/term/GO:0071300
